Organism: Homo sapiens
Source: Rat Genome Database disease ontology annotations
Evidence codes: HEP high-throughput expression pattern; IAGP association of genotype and phenotype; IDA direct assay; IEP expression pattern; ISO sequence orthology

Genes annotated directly (68):
- ACVR2A (activin A receptor type 2A): ameliorates, ISO PMID:26030849
- ANKK1 (ankyrin repeat and kinase domain containing 1): treatment, IAGP PMID:23635803
- ARC (activity regulated cytoskeleton associated protein): ISO PMID:27567310
- AVP (arginine vasopressin): ISO PMID:19596360
- BDNF (brain derived neurotrophic factor): IDA PMID:14973246; ISO PMID:18990365
- CAMK4 (calcium/calmodulin dependent protein kinase IV): IAGP PMID:19001277
- CCSER1 (coiled-coil serine rich protein 1): susceptibility, IAGP PMID:18438686
- CHRNA3 (cholinergic receptor nicotinic alpha 3 subunit): susceptibility, IAGP PMID:24057674
- CHRNB3 (cholinergic receptor nicotinic beta 3 subunit): susceptibility, IAGP PMID:24057674
- CNR1 (cannabinoid receptor 1): ISO PMID:34965406 | treatment, ISO PMID:22325096
- CNR2 (cannabinoid receptor 2): treatment, ISO PMID:22325096
- COL21A1 (collagen type XXI alpha 1 chain): susceptibility, IAGP PMID:18438686
- COMT (catechol-O-methyltransferase): susceptibility, IAGP PMID:18704099
- CREB1 (cAMP responsive element binding protein 1): ISO PMID:25522720 | sexual dimorphism, ISO PMID:23665060 | treatment, ISO PMID:27664298
- DAGLA (diacylglycerol lipase alpha): ISO PMID:34965406
- DRD2 (dopamine receptor D2): ISO PMID:29454035 | sexual dimorphism, IAGP PMID:30367264 | treatment, IAGP PMID:23635803
- EGR1 (early growth response 1): treatment, ISO PMID:26674058
- FAAH (fatty acid amide hydrolase): sexual dimorphism, ISO PMID:34965406
- FOS (Fos proto-oncogene, AP-1 transcription factor subunit): ISO PMID:18488248; ISO PMID:29139213 | severity, ISO PMID:24633559 | treatment, ISO PMID:18310906; ISO PMID:26674058
- FOSB (FosB proto-oncogene, AP-1 transcription factor subunit): ISO PMID:20633205; ISO PMID:23665060; ISO PMID:25522720; 1 more | ameliorates, ISO PMID:22403532 | treatment, ISO PMID:27664298
- GABBR1 (gamma-aminobutyric acid type B receptor subunit 1): HEP PMID:22253714 | susceptibility, IAGP PMID:26727527
- GABRA2 (gamma-aminobutyric acid type A receptor subunit alpha2): ISO PMID:34965406 | sexual dimorphism, ISO PMID:34965406
- GABRD (gamma-aminobutyric acid type A receptor subunit delta): ISO PMID:34965406
- GABRG2 (gamma-aminobutyric acid type A receptor subunit gamma2): HEP PMID:22253714
- GAD1 (glutamate decarboxylase 1): HEP PMID:22253714
- GAD2 (glutamate decarboxylase 2): HEP PMID:22253714
- GRIA1 (glutamate ionotropic receptor AMPA type subunit 1): ISO PMID:16207873; ISO PMID:17439498; ISO PMID:18430032; 5 more | exacerbates, ISO PMID:21613507 | treatment, ISO PMID:16794574; ISO PMID:25539504; ISO PMID:28495973
- GRIA2 (glutamate ionotropic receptor AMPA type subunit 2): treatment, ISO PMID:20555310
- GRIN2B (glutamate ionotropic receptor NMDA type subunit 2B): ISO PMID:34965406
- GRM5 (glutamate metabotropic receptor 5): IDA PMID:24795154 | ameliorates, ISO PMID:19100966; ISO PMID:21319882
- GSTP1 (glutathione S-transferase pi 1): susceptibility, IAGP PMID:16272961
- HOMER1 (homer scaffold protein 1): IAGP PMID:16314758; ISO PMID:24118426
- HOMER2 (homer scaffold protein 2): ISO PMID:24118426
- HTR2A (5-hydroxytryptamine receptor 2A): IAGP PMID:23241418; ISO PMID:15849375 | treatment, ISO PMID:23336050
- HTR2C (5-hydroxytryptamine receptor 2C): treatment, ISO PMID:23336050
- HTR3A (5-hydroxytryptamine receptor 3A): IAGP PMID:24590108; IAGP PMID:26227246
- KLHL5 (kelch like family member 5): susceptibility, IAGP PMID:18438686
- LRRC7 (leucine rich repeat containing 7): susceptibility, IAGP PMID:18438686
- MANEA (mannosidase endo-alpha): susceptibility, IAGP PMID:19255376
- MAPK1 (mitogen-activated protein kinase 1): ISO PMID:23665060
- MAPK3 (mitogen-activated protein kinase 3): ISO PMID:23665060
- MGLL (monoglyceride lipase): ISO PMID:34965406
- NAPEPLD (N-acyl phosphatidylethanolamine phospholipase D): ISO PMID:34965406
- NGF (nerve growth factor): IEP PMID:17715210
- NPY2R (neuropeptide Y receptor Y2): IAGP PMID:18828811
- NR3C1 (nuclear receptor subfamily 3 group C member 1): ISO PMID:12892653
- NSF (N-ethylmaleimide sensitive factor, vesicle fusing ATPase): onset, IAGP PMID:27498889
- NTRK2 (neurotrophic receptor tyrosine kinase 2): ISO PMID:18990365 | treatment, ISO PMID:27488635; ISO PMID:31417375
- OPRD1 (opioid receptor delta 1): IAGP PMID:17622222; IAGP PMID:22795689; IAGP PMID:24533225 | susceptibility, IAGP PMID:27449273 | treatment, IAGP PMID:33953123
- OPRK1 (opioid receptor kappa 1): IAGP PMID:34843875
- OPRL1 (opioid related nociceptin receptor 1): ameliorates, ISO PMID:27562376
- OPRM1 (opioid receptor mu 1): IEP PMID:29992335
- PDYN (prodynorphin): ISO PMID:22390687; ISO PMID:23164614 | susceptibility, IAGP PMID:16184603; IAGP PMID:18923396
- PER2 (period circadian regulator 2): susceptibility, IAGP PMID:22832851
- PPBP (pro-platelet basic protein): IEP PMID:21806491
- PRL (prolactin): IEP PMID:2243892 | severity, IEP PMID:15064918; IEP PMID:16915581
- PRMT6 (protein arginine methyltransferase 6): IEP PMID:27506785
- RABEP2 (rabaptin, RAB GTPase binding effector protein 2): ISO PMID:9789813
- SIRT1 (sirtuin 1): ISO PMID:27664298
- SIRT2 (sirtuin 2): treatment, ISO PMID:27664298
- SLC1A2 (solute carrier family 1 member 2): ISO PMID:23985782 | treatment, ISO PMID:31100299
- SMAD3 (SMAD family member 3): ameliorates, ISO PMID:26030849; ISO PMID:27422367
- SMARCA4 (SWI/SNF related BAF chromatin remodeling complex subunit ATPase 4): ameliorates, ISO PMID:27422367
- SRCIN1 (SRC kinase signaling inhibitor 1): ameliorates, ISO PMID:27506785
- TACR3 (tachykinin receptor 3): susceptibility, IAGP PMID:18422838
- TENM3 (teneurin transmembrane protein 3): susceptibility, IAGP PMID:18438686
- TPH2 (tryptophan hydroxylase 2): treatment, IAGP PMID:22925276
- TRPV1 (transient receptor potential cation channel subfamily V member 1): treatment, ISO PMID:22325096

Shown not to apply (2):
- CAMK4 : no association, IAGP PMID:19001277
- CREB1 : no association, IAGP PMID:19001277

Disease: cocaine dependence
A drug dependence that is a psychological dependency on the regular use of cocaine.
Identifier: DOID:9975
Synonyms: cocaine addiction; cocaine dependences
Parent terms: is a Cocaine-Related Disorders; is a drug dependence
